Gene list: midbrain neural tube
Species: Danio rerio
Database: FishEnrichr library Phenotype GeneRIF Predicted zscore
Set type: genes predicted for the term from their co-expression with genes already linked to it

Genes (61):
mgp, otx2b, ntn1b, slc6a5, entpd5a, ascl1a, irx4a, foxg1a, emx3, s1pr1, nr2e1, ldb2a, fzd3a, egf, fezf2, pou3f2b, evx2, tet3, sparc, notch3, gli2a, sox9a, dpysl3, abrab, cdon,
mespbb, isl2a, en2a, fgfr3, col11a2, crim1, col4a5, cacna1aa, ihhb, slit3, slc1a2b, ebf3a, col4a6, nr4a2b, sema6cb, fabp7a, shhb, insm1a, meis1b, col2a1a, fgfr2, mkxa, zdhhc16a, ptmaa, bhlhe22,
lrp5, otpb, shox, vsx1, dla, nr2f2, scube1, pax6b, col9a1b, cdh2, nr2f1a
